GO term: C-C motif chemokine 21 receptor activity
Species: Canis lupus familiaris
Database: Gene Ontology annotations
Description: Combining with the C-C motif chemokine 21 (CCL21) and transmitting the signal from one side of the membrane to the other to initiate a change in cell activity.
Identifier: GO:0038121
Parent terms: is a C-C chemokine receptor activity
Aspect: molecular function
Evidence codes: IEA electronic annotation

Genes annotated directly (1):
- CCR7 (C-C motif chemokine receptor 7): enables, IEA
